Organism: Rattus norvegicus
Source: Rat Genome Database disease ontology annotations
Evidence codes: ISO sequence orthology

Genes annotated directly (32):
- Abcc9 (ATP binding cassette subfamily C member 9): ISO from ClinVar PMID:24033266
- Ank2 (ankyrin 2): ISO from ClinVar PMID:17161064
- Cacna1c (calcium voltage-gated channel subunit alpha1 C): ISO from ClinVar PMID:20817017
- Cacna2d1 (calcium voltage-gated channel auxiliary subunit alpha2delta 1): ISO from ClinVar PMID:16199547; ISO from ClinVar PMID:17576681
- Cacnb2 (calcium voltage-gated channel auxiliary subunit beta 2): ISO from ClinVar PMID:25637381
- Col5a1 (collagen type V alpha 1 chain): ISO from ClinVar
- Dsp (desmoplakin): ISO from ClinVar PMID:20031617
- Exog (exo/endonuclease G): ISO from ClinVar PMID:20129283
- Gata4 (GATA binding protein 4): ISO from ClinVar PMID:25741868
- Gpd1l (glycerol-3-phosphate dehydrogenase 1 like): ISO from ClinVar PMID:11839626
- Hcn4 (hyperpolarization activated cyclic nucleotide-gated potassium channel 4): ISO from ClinVar PMID:25741868
- Hey2 (hes-related family bHLH transcription factor with YRPW motif 2): ISO from CTD PMID:23872634
- Kcnd3 (potassium voltage-gated channel subfamily D member 3): ISO from ClinVar PMID:21349352
- Kcne3 (potassium voltage-gated channel subfamily E regulatory subunit 3): ISO from ClinVar PMID:19122847
- Kcne5 (potassium voltage-gated channel subfamily E regulatory subunit 5): ISO from ClinVar PMID:18313602; ISO from ClinVar PMID:25741868
- Kcnj2 (potassium inwardly-rectifying channel, subfamily J, member 2): ISO from ClinVar
- Kcnj8 (potassium inwardly-rectifying channel, subfamily J, member 8): ISO from ClinVar PMID:25741868
- Mybpc3 (myosin binding protein C3): ISO from ClinVar PMID:12707239
- Mybphl (myosin binding protein H-like): ISO from ClinVar PMID:25741868
- Pkp2 (plakophilin 2): ISO from ClinVar PMID:20400443
- Ryr2 (ryanodine receptor 2): ISO from ClinVar
- Scn10a (sodium voltage-gated channel alpha subunit 10): ISO from ClinVar PMID:11527630; ISO from ClinVar PMID:12097481; ISO from CTD PMID:23872634
- Scn1b (sodium voltage-gated channel beta subunit 1): ISO from ClinVar PMID:19522081; ISO from CTD PMID:22155597
- Scn3b (sodium voltage-gated channel beta subunit 3): ISO from ClinVar PMID:20031595
- Scn5a (sodium voltage-gated channel alpha subunit 5): ISO from ClinVar PMID:10200053; ISO from ClinVar PMID:10532948; ISO from CTD PMID:10662748; 12 more
- Slmap (sarcolemma associated protein): ISO from ClinVar PMID:16199547
- Snta1 (syntrophin, alpha 1): ISO from ClinVar PMID:26220970
- Tcap (titin-cap): ISO from ClinVar PMID:23861362
- Tgfb3 (transforming growth factor, beta 3): ISO from ClinVar PMID:25741868
- Trpm4 (transient receptor potential cation channel, subfamily M, member 4): ISO from ClinVar PMID:17576681
- Ttn (titin): ISO from ClinVar PMID:23396983
- Ttr (transthyretin): ISO from ClinVar PMID:10439123

Further genes annotated to more specific terms (11):
Akap9, Fbn1, Hcn1, Kcnh2, Kcnj16, Lmna, Myh6, Nkx2-5, Popdc2, Scnn1a, Tnni3k

Disease: Brugada syndrome
A heart conduction disease that is characterized by abnormal electrocardiogram (ECG) findings and an increased risk of sudden cardiac death.
Identifier: DOID:0050451
Synonyms: Bangungut; Brugada ECG pattern; Brugada syndrome (shorter-than-normal QT interval); Brugada Type ECG Pattern; Brugada type idiopathic ventricular fibrillation; dream disease
Parent terms: is a monogenic disease; is a heart conduction disease; is a syndrome; is a Cardiac Arrhythmias
Child terms with annotated genes: Brugada syndrome 1 (9); Brugada syndrome 2 (1); Brugada syndrome 3 (1); Brugada syndrome 4 (1); Brugada syndrome 5 (1); Brugada syndrome 6 (1); Brugada syndrome 7 (1); Brugada syndrome 8 (2); Brugada syndrome 9 (1); Cardiac Conduction Defect (8); Sudden Unexpected Nocturnal Death Syndrome (14)
